# organophosphate biosynthetic process

Organism: Drosophila melanogaster
Source: Gene Ontology annotations
Aspect: biological process
Further genes annotated only to more specific terms: 302
Evidence codes: IEA electronic annotation

The chemical reactions and pathways resulting in the biosynthesis of deoxyribose phosphate, the phosphorylated sugar 2-deoxy-erythro-pentose.

Genes annotated directly (1):
- Prps (Phosphoribosyl pyrophosphate synthetase): involved in, IEA

Identifier: GO:0090407
Parent terms: is a biosynthetic process; is a organophosphate metabolic process
Child terms with annotated genes: phospholipid biosynthetic process (107); thiamine diphosphate biosynthetic process (1); molybdopterin cofactor biosynthetic process (7); inositol phosphate biosynthetic process (6); phosphagen biosynthetic process (4); pyridoxal 5'-phosphate biosynthetic process (4); glyceraldehyde-3-phosphate biosynthetic process (1); glycerol-3-phosphate biosynthetic process (4); deoxyribose phosphate biosynthetic process (6); ribose phosphate biosynthetic process (94); nucleoside phosphate biosynthetic process (173)
